# Caroli disease

Organism: Homo sapiens
Source: Rat Genome Database disease ontology annotations
Evidence codes: IAGP association of genotype and phenotype; ISO sequence orthology

A bile duct disease that is characterized by abnormal dilatation of the intrahepatic bile ducts.

Genes annotated directly (3):
- ANGPT2 (angiopoietin 2): ISO PMID:16628643
- PKHD1 (PKHD1 ciliary IPT domain containing fibrocystin/polyductin): IAGP from ClinVar PMID:12846734; IAGP from ClinVar PMID:15698423; IAGP from ClinVar PMID:25741868
- WDR19 (WD repeat domain 19): IAGP PMID:25726036

Identifier: DOID:0050876
Synonyms: Caroli's disease; Carolis Disease
Parent terms: is a ciliopathy; is a choledochal cyst
